Organism: Homo sapiens
Source: Rat Genome Database disease ontology annotations
Evidence codes: IAGP association of genotype and phenotype; IDA direct assay; ISO sequence orthology

Genes annotated directly (4):
- SLCO1B1 (solute carrier organic anion transporter family member 1B1): IAGP from ClinVar; IAGP from OMIM; IAGP from ClinVar PMID:12811365; 8 more
- SLCO1B3 (solute carrier organic anion transporter family member 1B3): IAGP from ClinVar; IAGP from OMIM; IAGP from ClinVar PMID:25741868; 1 more
- SLCO1B3-SLCO1B7 (SLCO1B3-SLCO1B7 readthrough): IAGP from ClinVar PMID:25741868
- UGT1A1 (UDP glucuronosyltransferase family 1 member A1): treatment, IDA PMID:15753292

Further genes annotated to more specific terms (13):
- ABCC2 (ATP binding cassette subfamily C member 2)
- ABCC3 (ATP binding cassette subfamily C member 3)
- RDX (radixin)
- SLCO1A2 (solute carrier organic anion transporter family member 1A2)
- UGT1A (UDP glucuronosyltransferase family 1 member A complex locus)
- UGT1A10 (UDP glucuronosyltransferase family 1 member A10)
- UGT1A3 (UDP glucuronosyltransferase family 1 member A3)
- UGT1A4 (UDP glucuronosyltransferase family 1 member A4)
- UGT1A5 (UDP glucuronosyltransferase family 1 member A5)
- UGT1A6 (UDP glucuronosyltransferase family 1 member A6)
- UGT1A7 (UDP glucuronosyltransferase family 1 member A7)
- UGT1A8 (UDP glucuronosyltransferase family 1 member A8)
- UGT1A9 (UDP glucuronosyltransferase family 1 member A9)

Disease: Hereditary Hyperbilirubinemia
Inborn errors of bilirubin metabolism resulting in excessive amounts of bilirubin in the circulating blood, either because of increased bilirubin production or because of delayed clearance of bilirubin from the blood.
Identifier: DOID:9005094
Synonyms: HBLRR; hereditary hyperbilirubinemias; Rotor Syndrome; rotor type hyperbilirubinemia; SLCO1B1-related condition; SLCO1B3-related condition
Parent terms: is a bilirubin metabolic disorder; is a inherited metabolic disorder
Child terms with annotated genes: Dubin-Johnson syndrome (4); Gilbert syndrome (8); Crigler-Najjar syndrome (7); Hyperbilirubinemia, Transient Familial Neonatal (1)
